Organism: Homo sapiens
Source: TransmiR v3, ChIP-seq

Level 1: binding at a predicted promoter (136):
hsa-let-7e hsa-mir-10394 hsa-mir-10396a hsa-mir-10397 hsa-mir-10398 hsa-mir-1180 hsa-mir-1183 hsa-mir-1184-1 hsa-mir-12119 hsa-mir-12122 hsa-mir-12127 hsa-mir-12128 hsa-mir-12130 hsa-mir-12136 hsa-mir-1225 hsa-mir-1234 hsa-mir-1244-1 hsa-mir-125a hsa-mir-1271 hsa-mir-128-1 hsa-mir-129-2 hsa-mir-1302-10 hsa-mir-1302-3 hsa-mir-132 hsa-mir-144
hsa-mir-146b hsa-mir-1538 hsa-mir-1843 hsa-mir-185 hsa-mir-191 hsa-mir-197 hsa-mir-21 hsa-mir-212 hsa-mir-219a-1 hsa-mir-23b hsa-mir-24-1 hsa-mir-26b hsa-mir-27b hsa-mir-3124 hsa-mir-3128 hsa-mir-3132 hsa-mir-3134 hsa-mir-3139 hsa-mir-3178 hsa-mir-3180-1 hsa-mir-3180-2 hsa-mir-3180-3 hsa-mir-3180-4 hsa-mir-3180-5 hsa-mir-3184
hsa-mir-3188 hsa-mir-3202-1 hsa-mir-339 hsa-mir-33b hsa-mir-3605 hsa-mir-3609 hsa-mir-3648-2 hsa-mir-3661 hsa-mir-3691 hsa-mir-3913-1 hsa-mir-3913-2 hsa-mir-3921 hsa-mir-425 hsa-mir-4322 hsa-mir-4325 hsa-mir-4485 hsa-mir-4503 hsa-mir-4514 hsa-mir-4515 hsa-mir-451a hsa-mir-4522 hsa-mir-4638 hsa-mir-4660 hsa-mir-4667 hsa-mir-4677
hsa-mir-4690 hsa-mir-4706 hsa-mir-4712 hsa-mir-4728 hsa-mir-4732 hsa-mir-4751 hsa-mir-4754 hsa-mir-4757 hsa-mir-4761 hsa-mir-4784 hsa-mir-4793 hsa-mir-4795 hsa-mir-4999 hsa-mir-5004 hsa-mir-5093 hsa-mir-5188 hsa-mir-5194 hsa-mir-548o hsa-mir-5584 hsa-mir-563 hsa-mir-564 hsa-mir-5684 hsa-mir-5690 hsa-mir-5696 hsa-mir-5703
hsa-mir-5787 hsa-mir-6073 hsa-mir-6081 hsa-mir-613 hsa-mir-6132 hsa-mir-639 hsa-mir-6505 hsa-mir-651 hsa-mir-6511a-2 hsa-mir-659 hsa-mir-661 hsa-mir-670 hsa-mir-671 hsa-mir-6716 hsa-mir-6740 hsa-mir-6770-2 hsa-mir-6773 hsa-mir-6777 hsa-mir-6784 hsa-mir-6787 hsa-mir-6796 hsa-mir-6810 hsa-mir-6825 hsa-mir-6846 hsa-mir-6859-1
hsa-mir-6859-2 hsa-mir-7-3 hsa-mir-7112 hsa-mir-7976 hsa-mir-8063 hsa-mir-8072 hsa-mir-8075 hsa-mir-8076 hsa-mir-8089 hsa-mir-92b hsa-mir-99b

Level 2: binding at a promoter supported by high-throughput data (351):
hsa-mir-6873, hsa-mir-6511b-1, hsa-mir-636, hsa-mir-6516, hsa-mir-6894, hsa-mir-4453, hsa-mir-1248, hsa-mir-30e, hsa-mir-762, hsa-mir-6769a, hsa-mir-103a-1, hsa-mir-1285-1, hsa-mir-3176, hsa-mir-6125, hsa-mir-423, hsa-mir-6824, hsa-mir-6848, hsa-mir-1306, hsa-mir-6789, hsa-mir-3157, hsa-mir-939, hsa-mir-1226, hsa-mir-8064, hsa-mir-6847, hsa-mir-6781,
hsa-mir-6857, hsa-mir-6812, hsa-mir-3939, hsa-mir-6508, hsa-mir-4714, hsa-mir-4517, hsa-mir-3912, hsa-mir-3122, hsa-mir-4315-1, hsa-mir-6735, hsa-mir-3163, hsa-mir-922, hsa-mir-6849, hsa-mir-6806, hsa-mir-4642, hsa-mir-4779, hsa-mir-1302-4, hsa-mir-4721, hsa-mir-548k, hsa-mir-6070, hsa-mir-4749, hsa-mir-3654, hsa-mir-933, hsa-mir-4449, hsa-mir-643,
hsa-mir-7111, hsa-mir-95, hsa-mir-628, hsa-mir-7856, hsa-mir-2277, hsa-mir-6501, hsa-mir-6816, hsa-mir-3199-2, hsa-mir-7108, hsa-mir-6843, hsa-mir-3677, hsa-mir-4434, hsa-mir-30b, hsa-mir-6822, hsa-mir-1273d, hsa-mir-5091, hsa-mir-3153, hsa-mir-6864, hsa-mir-4438, hsa-mir-1304, hsa-mir-3179-4, hsa-mir-6758, hsa-mir-3130-2, hsa-mir-6786, hsa-mir-33a,
hsa-mir-558, hsa-mir-548l, hsa-mir-4644, hsa-mir-1322, hsa-mir-1307, hsa-mir-3620, hsa-mir-3165, hsa-mir-6865, hsa-mir-4469, hsa-mir-941-4, hsa-mir-583, hsa-mir-22, hsa-mir-19a, hsa-mir-6770-3, hsa-mir-5582, hsa-mir-630, hsa-mir-6840, hsa-mir-6803, hsa-mir-6079, hsa-mir-6844, hsa-mir-3658, hsa-mir-6741, hsa-mir-6750, hsa-mir-593, hsa-mir-6805,
hsa-mir-1343, hsa-mir-6764, hsa-mir-345, hsa-mir-937, hsa-mir-2467, hsa-mir-19b-1, hsa-mir-4519, hsa-mir-548aw, hsa-mir-3653, hsa-mir-6877, hsa-mir-25, hsa-mir-6817, hsa-mir-1278, hsa-mir-6895, hsa-mir-6831, hsa-mir-4646, hsa-mir-611, hsa-mir-3680-1, hsa-mir-4657, hsa-mir-4470, hsa-mir-4467, hsa-mir-6830, hsa-mir-93, hsa-mir-607, hsa-mir-6767,
hsa-mir-6776, hsa-mir-4723, hsa-mir-4326, hsa-mir-3614, hsa-mir-5009, hsa-mir-1178, hsa-mir-647, hsa-mir-4511, hsa-mir-6506, hsa-mir-4800, hsa-mir-4753, hsa-mir-4666a, hsa-mir-6837, hsa-let-7i, hsa-mir-3607, hsa-mir-5089, hsa-mir-6780b, hsa-mir-4523, hsa-mir-6855, hsa-mir-1233-2, hsa-mir-4738, hsa-mir-765, hsa-mir-7851, hsa-mir-624, hsa-mir-6862-2,
hsa-mir-3662, hsa-mir-590, hsa-mir-4458, hsa-mir-6743, hsa-mir-1233-1, hsa-mir-3618, hsa-mir-555, hsa-mir-4448, hsa-mir-3177, hsa-mir-20a, hsa-mir-182, hsa-mir-7106, hsa-mir-7109, hsa-mir-7150, hsa-mir-658, hsa-mir-626, hsa-mir-1825, hsa-mir-3181, hsa-mir-6802, hsa-mir-96, hsa-mir-148b, hsa-mir-484, hsa-mir-1303, hsa-mir-1292, hsa-mir-6853,
hsa-mir-3164, hsa-mir-6826, hsa-mir-1255b-2, hsa-mir-3655, hsa-mir-6832, hsa-mir-591, hsa-mir-664a, hsa-mir-4315-2, hsa-mir-4771-2, hsa-mir-6770-1, hsa-mir-548al, hsa-mir-378d-2, hsa-mir-6852, hsa-mir-941-3, hsa-mir-301b, hsa-mir-3656, hsa-mir-6752, hsa-mir-92a-1, hsa-mir-499a, hsa-mir-30c-1, hsa-mir-5585, hsa-mir-4750, hsa-mir-491, hsa-mir-6869, hsa-mir-6755,
hsa-mir-3140, hsa-mir-4727, hsa-mir-6889, hsa-mir-7-1, hsa-mir-3136, hsa-mir-664b, hsa-mir-4765, hsa-mir-6729, hsa-mir-6514, hsa-mir-340, hsa-mir-183, hsa-mir-6728, hsa-mir-1914, hsa-mir-579, hsa-mir-4651, hsa-mir-1227, hsa-mir-3064, hsa-mir-6511b-2, hsa-mir-6807, hsa-mir-941-5, hsa-mir-6804, hsa-mir-5090, hsa-mir-4633, hsa-mir-5047, hsa-mir-562,
hsa-mir-2909, hsa-mir-6749, hsa-mir-548o-2, hsa-mir-6850, hsa-mir-6893, hsa-mir-5000, hsa-mir-6511a-1, hsa-mir-6790, hsa-mir-6878, hsa-mir-4730, hsa-mir-5687, hsa-mir-3121, hsa-mir-1539, hsa-mir-3667, hsa-mir-5706, hsa-mir-6783, hsa-mir-544b, hsa-mir-1908, hsa-mir-6868, hsa-mir-140, hsa-mir-761, hsa-mir-3115, hsa-mir-4777, hsa-mir-4663, hsa-mir-3179-1,
hsa-mir-4498, hsa-mir-6780a, hsa-mir-106b, hsa-mir-6133, hsa-mir-601, hsa-mir-4440, hsa-mir-7161, hsa-mir-550a-2, hsa-mir-3940, hsa-mir-4781, hsa-mir-609, hsa-mir-877, hsa-mir-6751, hsa-mir-941-1, hsa-mir-4774, hsa-mir-6797, hsa-mir-580, hsa-let-7a-1, hsa-mir-5010, hsa-mir-320a, hsa-mir-4786, hsa-mir-7705, hsa-mir-6766, hsa-mir-5587, hsa-mir-3941,
hsa-mir-18a, hsa-mir-4707, hsa-mir-7110, hsa-mir-6818, hsa-mir-326, hsa-mir-548at, hsa-mir-4782, hsa-mir-941-2, hsa-mir-4444-1, hsa-mir-640, hsa-mir-4504, hsa-mir-4258, hsa-mir-3680-2, hsa-mir-4744, hsa-mir-3162, hsa-mir-6859-3, hsa-mir-940, hsa-mir-6862-1, hsa-mir-2278, hsa-mir-210, hsa-mir-548d-1, hsa-mir-635, hsa-mir-1909, hsa-mir-5697, hsa-mir-6879,
hsa-mir-130b, hsa-mir-3651, hsa-mir-6515, hsa-mir-4263, hsa-mir-6800, hsa-mir-6856, hsa-mir-6854, hsa-mir-637, hsa-mir-320b-2, hsa-mir-3942, hsa-mir-6885, hsa-mir-6821, hsa-mir-6866, hsa-mir-6834, hsa-mir-17, hsa-mir-3173, hsa-mir-586, hsa-mir-6798, hsa-mir-6747, hsa-let-7d, hsa-mir-4655, hsa-mir-6759, hsa-mir-5001, hsa-mir-30d, hsa-mir-4745,
hsa-mir-4479, hsa-mir-6785, hsa-mir-6801, hsa-mir-6748, hsa-mir-3146, hsa-let-7f-1, hsa-mir-589, hsa-mir-1236, hsa-mir-4441, hsa-mir-3150a, hsa-mir-3192, hsa-mir-6512, hsa-mir-6778, hsa-let-7g, hsa-mir-588, hsa-mir-644a, hsa-mir-6836, hsa-mir-1268b, hsa-mir-1254-1, hsa-mir-623, hsa-mir-1293, hsa-mir-3684, hsa-mir-4512, hsa-mir-5094, hsa-mir-4720,
hsa-mir-943

Transcription factor: GMEB1 (glucocorticoid modulatory element binding protein 1)
